# negative regulation of cell activation (GO:0050866)

Organism: Mus musculus
Source: miEAA, GO Annotations indirect mature

microRNAs (1):
- mmu-miR-34a-5p
